regulation of cellular response to heat
Rattus norvegicus, Gene Ontology annotations

Any process that modulates the frequency, rate or extent of cellular response to heat.

Identifier: GO:1900034
Synonyms: regulation of cellular response to heat stress
Parent terms: is a regulation of cellular response to stress
Regulates: regulates cellular response to heat
Child terms with annotated genes: positive regulation of cellular response to heat (1)
Aspect: biological process
Evidence codes: ISO sequence orthology; ISS sequence or structural similarity

Genes annotated directly (3):
- Hsf1 (heat shock transcription factor 1): involved in, ISO
- Chordc1 (cysteine and histidine rich domain containing 1): involved in, ISS; ISO
- Mapt (microtubule-associated protein tau): involved in, ISO

Further genes annotated to more specific terms (1):
- Ier5 (immediate early response 5)
